Organism: Caenorhabditis elegans
Source: WormEnrichr library Coexpression Predicted GO Cellular Component 2018
Set type: genes predicted for the term from their co-expression with genes already linked to it

Genes (144):
wrk-1 kin-20 nsy-4 chw-1 gtf-2A2 rab-1 ldb-1 lec-2 Y82E9BR.14 fkh-9 rab-5 dsh-1 tsp-20 apl-1 rpl-11.2 yap-1 F47G4.4 egl-44 unc-95 rcan-1 lit-1 cmd-1 sox-4 asd-2 elt-3
bgal-1 somi-1 ndx-1 zfp-3 lin-1 crtc-1 egl-13 kin-2 C18B2.4 fos-1 kin-29 rps-21 pmk-1 pab-2 dyf-7 rps-27 csnk-1 nnt-1 F44A2.5 rhgf-2 mab-5 pxf-1 elp-1 ced-10 tsp-13
lin-26 tsp-14 dhcr-7 sup-37 let-23 klc-2 exc-4 sqst-1 his-71 atf-2 lgg-2 alg-1 vab-23 nhr-49 tmd-2 nhx-5 ceh-20 klf-3 rho-1 lin-39 zfp-1 epg-9 egl-30 rab-11.1 twk-49
unc-96 ttx-1 aakb-1 epn-1 smp-1 sucl-1 nhr-3 unc-97 vhp-1 rab-14 nab-1 pmk-3 lhpp-1 vab-3 syd-9 ftt-2 hrpa-2 daf-16 vha-10 gid-2 rpl-18A ift-81 unc-115 cki-1 twk-18
mbk-2 elt-6 obr-3 tsp-11 amph-1 ell-1 kin-19 mgl-1 ptp-4A2 ceh-48 apg-1 exc-7 bam-2 afd-1 irx-1 T15B12.1 hpk-1 rab-6.2 plpp-1.1 mab-31 rab-7 tsp-17 hlh-30 dyf-11 svh-2
sox-2 tag-196 ceh-88 daf-19 sup-12 rpl-35A vha-3 F11E6.8 trx-1 zag-1 mvk-1 frm-2 pros-1 mig-2 pptr-1 ech-6 dnj-24 ehs-1 let-526

Set: recycling endosome membrane (GO:0055038)
